Organism: Homo sapiens
Source: Harmonizome
Statements describing functions of genes distilled from biomedical publications

ctla4318ct: CD28, CD86, CTLA4
chpf: CHPF, CHPF2, CHSY1
  chondroitin polymerizing factor.  (NCBI Entrez Gene Database, 79586)
fam172a: ARB2A, NOTCH3
  family with sequence similarity 172, member A.  (NCBI Entrez Gene Database, 83989)
achaindomain: IGF1, INS
c521delt: BCL2, TP53
hgcma: FBXW2, GCM1
gtplike: RAB6B, RAN
p62lc3: CASP8, RIPK3, SQSTM1
alports: COL4A3, COL4A4, COL4A5, LAMA1, LAMA5
metavinculin: RAVER1, SYNM, VCL
cabp: CDX2, HNF1A, S100G, SCGN
staufen2: STAU2, XPO1
substituion: KCNJ11, PPARG
kawasakis: CASP3, ITPKC
pachyonychia: FLG, FZD6, KRT16, KRT17, KRT6A, KRTAP17-1
rs3751972: GSDMB, LYRM9, NOS2
cr3tlr2: ITGB2, TLR2
ckbbp1: CDKN1B, CSNK2A1, CSNK2B, NFKBIA, RNF7
sodiumrelated: ADD1, CYP3A4, NEDD4L, WNK1
nucleaseinduced: SMC5, SMC6
swap70: IRF4, MIR145, SWAP70
  SWAP switching B-cell complex 70kDa subunit.  (NCBI Entrez Gene Database, 23075)
cspa: C7, C9
dact3: CTNNB1, DACT3
  dishevelled-binding antagonist of beta-catenin 3.  (NCBI Entrez Gene Database, 147906)
flagellininduced: CXCL8, IRAK1, MAPK14, TLR5
sst5mediated: NOS1, SRC, SSTR5
periphaerl: KIT, PDGFRA
cog8pdf: COG8, PDF
promineralization: ALPL, SPP1
retrotranslocone: NPLOC4, UFD1
tlr4activated: IL10, MIR27A, MIR9-1, NFKB1, TLR4

Collection: GeneRIF Biological Term Annotations
